Organism: Homo sapiens
Source: Harmonizome dataset GeneRIF Biological Term Annotations
Set type: biological term
Association: gene-biological term associations from literature-supported statements describing functions of genes
Measurement: association by literature curation

Genes (1116):
MIR25, HPSE, VIL1, LOC645468, GSTA1, CLDN6, WRN, EZH2, CDC73, C2orf68, IL22RA1, EFNA5, ADGRG1, LIG1, PTN, TNFRSF12A, TP53, EPO, MAPK14, CYP19A1, SH3KBP1, FAP, SLC2A4, F2R, PPARG,
SH3GLB1, FXYD3, MIR191, TP53BP1, SKP2, WFDC2, ETV4, SLC5A8, S100P, RASAL2, SHMT1, IKZF1, PLPP5, PAK1, DLK1, MIR141, HOTAIR, FHIT, HTATIP2, MIR217, BRAF, PRMT5, CCL2, TIMP2, EGLN1,
SHC1, BAK1, PTGFR, PCNA, S1PR1, SIRT3, KPNA2, XPC, DUSP6, HAS2, RASSF2, CTNNBIP1, DRD2, ABCE1, L1CAM, IL17A, PTPRG, SELE, ECT2, PRG1, ERCC1, TRPC3, DDT, LIMS1, HRAS,
TNFSF11, KIT, KLF17, PLK1, CYP2A6, TBXA2R, STK11, TAFAZZIN, KRT19, MIR197, IL17C, JAM2, COL4A6, KRT18, DEFB4A, MLH1, CDK5RAP3, VIM, NACC1, XRCC5, MMP2, APC, MMP1, STK11IP, TMPRSS2,
HIP1, HMGB1, CRISP3, CNTN1, PDGFRB, LDHB, ID3, HK1, EBAG9, GREM1, ANXA10, ZEB1, FAT4, PTGS2, SELP, HAS3, MSH2, ITGA6, APOM, ANXA3, CLDN3, EIF4EBP1, NOTCH1, NOX5, IGFBP3,
MIR219A1, NT5E, PLXNB1, MIR297, MT1G, MTOR, FSCN1, MIR17, MMP3, URI1, RAF1, SOD2, IL11RA, CBX7, CCR5, MBD4, TAGLN2, EGR1, RUNX3, IRF1, PRTN3, SERPINB5, JAK2, EMX2, MIR155,
COL5A1, ANXA2, RREB1, HMGB2, CTTN, CYP1B1, KLK6, APAF1, TNK2, MIR142, ACTA2, SLC2A3, EZR, FOXN2, AASDH, ITGA2, PRKCH, ADIPOR1, CDKN1B, SERPINH1, ESR2, PDCD4, CRABP1, EPHA1, CDH17,
MIR27A, IL11, EPHA7, ABCG2, ST3GAL4, ESRP1, CSN3, SSTR3, ALOX15, BNC2, GSTT1, QTMAN, TGFBR3, BIRC7, COX7A2, DYRK1B, MTR, REG1A, BAX, CYP2A13, APEX1, CSF3, NRP1, LGALS3, CXCR4,
ADAM12, ZG16B, TECTB, UBC, XAGE1B, CENPA, FGFR2, MSN, PAX2, MIRLET7A1, MST1R, MIR194-2, ELANE, IL22, CREB1, ITGB3, CCNA2, SLC7A5, RSF1, CAT, TFPI2, DCLK1, MIR135A2, CX3CR1, MEN1,
PNP, AGER, ORAI1, TRPM8, APOE, GALNT3, ASCL1, GOLPH3, TOP2A, EIF4EBP3, MIRLET7C, SLC3A2, CFTR, CFL1, MIR200C, MIR212, BECN1, CDH3, PDK4, ID1, ANXA1, SCD, SERPINE1, ATM, MIR92A1,
DYRK2, RRM1, ADGRE5, CALD1, CLDN2, ATAD3A, PARP1, MIR125A, ANGPTL4, HK2, DUSP4, KCNA3, PTEN, BPIFA1, MIR135A1, EPAS1, NAPSA, IL6ST, TYMP, NEK2, HNF4A, SKAP2, LYN, THBS1, CDC6,
NDRG2, CD34, S100A2, TP73, ARRB1, RECK, FLT4, HMOX1, EPHX1, GH1, SPDEF, ABO, WEE1, EGFR, FOLR1, MIR100, MIR150, IDH1, MRE11, MUC2, TLR5, LRIG1, CLDN4, ADGRA2, ARAF,
JUN, NOX1, PDX1, ING1, TLR9, MIR196A1, CCDC6, NR1H4, CDKN1A, PKM, ITGA3, KL, SLC39A3, IL1B, LGALS4, AKAP12, GSTA4, SRPX, GATA4, MIR138-1, MKI67, STAT3, SLC2A6, S100A4, PHLPP1,
PKP3, RRM2, NMU, AHR, ZEB2, PEBP1, RELA, IL18, TTF1, CLDN5, AFP, MTA2, SLC2A1, PAWR, MIR223, HPGD, IL15RA, F2RL1, EPHA5, SATB1, MIR337, MAPK3, GPER1, PLAAT4, AMACR,
FBXL20, NGF, IGKC, FOLH1, CTHRC1, HOXB2, MTA3, SSTR2, TFAP2B, TG, FOXO3, EFNA1, TACSTD2, SRPX2, AGTR1, BRSK2, BCL2L2, PTMA, PTH1R, KDM4C, GNAS, PRKD1, DESI2, FASLG, MCM7,
MMP9, HSPA9, ROS1, RIN1, GSTP1, EGF, GSTM1, MIR145, IKBKB, MMP10, ASCC1, GPX1, GATA6, NTRK1, CRHR1, HES1, TTK, CDCP1, PSME2, MME, CHRNA7, SLC14A1, CYP1A2, ADAMTS1, USP7,
MTNR1B, CSF2, PHB1, PALLD, MTAP, BRCA1, MIR620, TGFBI, ACTN1, RHOA, AKR1B10, COL18A1, DNMT1, RUVBL1, VHL, RDX, MAD2L1, CCN5, ZDHHC2, ADAM8, TIMP1, JAM3, XRCC2, NES, KLK14,
MALAT1, KRT7, MSI1, GPC5, CTNNB1, IL37, AZGP1, WT1, PIK3CA, GOLM1, ERCC2, PPP4C, ATAD2, CXCL8, PGR, SPTAN1, ACTB, SFRP1, TAGLN, C3, MYCL, TRIB3, CD44, CARD6, MUC16,
LSP1, CPSF4, TGFB1, MUTYH, H2AX, S100A9, KLF6, CEACAM5, LGALS1, NANOG, CHST4, JAG1, EML4, CGB3, MTDH, UTS2R, TERT, SYK, GDF9, AURKA, CDK8, PANX1, IKBKE, AQP3, VDR,
GLI3, WWOX, IFNG, TPX2, STAT6, ELAVL1, KEAP1, BCL2L11, PTK2, PTCH1, CHGA, EYA2, ID4, DLX2, OGG1, NODAL, ING4, FABP3, ABCC2, SFRP2, HTRA1, ABCC10, CCL19, WNT11, PTGER1,
SP1, SNAI1, PTX3, KRT17, ALDH1B1, ORAI3, ADAM9, XBP1, MYEOV, HMGA1, IDO2, ELMO1, BMI1, CTAG2, PPP1R1B, GUCY2C, FAS, FLNA, GAEC1, GSS, IL13, PRKCZ, S100A10, KLK7, RTN4R,
HLA-DQA1, L1RE1, CCR7, CYP4F2, NPSA, ZBTB33, CD63, PRSS8, AKT2, NFKB1, GGT1, TP53INP1, CD86, CTNND1, TFAM, MED19, HAS1, MMP14, MAGEC2, SOX7, WNT7B, KLK10, NME1, TRPV6, PDPN,
HOXA10, CCND2, PMP22, MIR34A, ARF6, NSD3, MIR200B, BBC3, NQO1, RCAN1, NR1I2, UGT2B17, SOX2, CXCR3, NRP2, OS9, FBXW7, IGF1R, ABL1, PMS2, HSD11B2, ATOH1, ALOX5, H19, SLC29A1,
NNAT, CYP17A1, DNMT3B, XIAP, NPY, CLPTM1L, BATF2, HOXC8, KRAS, CXCL12, EPCAM, MIF, RB1, GSR, FOS, EP300, INHBA, NRAS, IL32, DICER1, VEGFA, PAK6, MUC1, TP63, TSC1,
TJP1, ST13, VCAM1, LAMC2, SELENOP, DMP1, ARID1A, HNF1B, HDAC9, PIK3CG, CTLA4, PBK, XDH, MUC4, SMAD6, CAPG, RFC3, MAP2K1, CEMIP, IHH, ALDH1A1, XPA, S100PBP, CCN2, ANGPT1,
EPHA4, SAA1, FADD, TRIM29, PDIA2, PBX2, TSG101, ESR1, MSH6, GPX2, DPYD, LLGL1, IQSEC1, CLDN7, MMP7, OLFM4, RAC1, HDAC4, INSR, SLC28A1, HOXB7, RAC3, PTGER4, BIRC5, MIR16-2,
ARHGAP35, BRCA2, ITGAV, CD24, HSD17B7, CFLAR, ANGPT2, NFKB2, HNRNPA2B1, ANXA5, EDNRB, ETS1, ACSL4, ATP1B1, FCGBP, CDH13, MIR182, PDGFRA, MIR192, C1QA, GPC3, CASP7, DIO3, CDH2, SFTPA1,
RHOBTB2, RET, RASSF1, ESRRA, SDC1, HILPDA, KLF4, TK1, TGM2, DOCK2, PIK3C3, DENND1A, UBD, MIR206, NAT1, PEG10, CHRNA5, S100A8, CCL5, FGFR3, CCR6, SEMA3B, GDF15, FGFR1, RACK1,
TMPRSS15, MIR504, BSG, AKR1C2, IGF1, MAP1LC3B, MYC, CIP2A, MTA1, BMP7, MSLN, TWIST1, FOXO1, GAST, SOCS3, SET, TLR4, GHRL, GLI2, PLCE1, MIR221, DLC1, CXADR, NR0B1, ABCC4,
VEGFC, CD80, TIMP3, MIR503, ITGB4, IREB2, IL6R, CEACAM6, SDC4, AGR2, CDA, GSN, ABCC1, SMAD4, SUPT7L, HDAC2, SPP1, STOML2, NET1, SHH, SPOP, OPCML, NDRG1, ERBB2, CD82,
SNAI2, EEF1A2, MIR218-1, AREG, CCND1, PLAT, MCM2, REG4, NOS2, LCN2, BCL2L1, MIR608, PLEC, S100A1, SQSTM1, PLAUR, TMEM100, GINS3, MMP12, DSG3, PKP1, ABCC6, GADD45G, QSOX1, NUDT6,
SLC2A8, SPARC, HP, ALK, HOXA1, NOTCH2, PIGR, IL24, MIR195, MAP3K10, PLAU, OPA1, METAP2, IL12RB2, TRAK1, JMJD6, TIPE2, EPHB6, LLGL2, ST14, HSPD1, MIR545, HIF1A, CD151, PAX1,
DAPK1, MIR15A, HMGA2, HNF1A, STEAP1, XRCC1, EPOR, CCN1, S100A6, ACIN1, CASP3, RASSF5, IL4, TUBB3, INHA, CD40LG, MAS1, MAPK1, IGHG1, IL1A, SMARCA4, ONECUT1, SFN, NDUFA13, SOD1,
DMBT1, LTA, BHLHE40, TGFA, LPL, CLDN9, TNFSF10, DKK1, MIR122, POU5F1, EPHA2, AQP1, LGR5, WNK2, CEBPA, MIR194-1, CLIC1, CRABP2, TFF1, CHI3L1, PAEP, CDX2, TNFSF13B, DBN1, ERP29,
CX3CL1, BID, POU6F1, IL6, MADD, RAD51, MIR203A, AHRR, IL10, PTGS1, PVR, PTP4A1, CYGB, MIR30E, NEDD9, UPK1A, EEF2, COMT, A1BG, GADD45A, LAMB3, IGFBP4, MIR31, CTSE, TNFRSF10C,
CYP24A1, GATA3, AR, TRIM25, GLI1, SIRT1, FLT1, TNFRSF10B, AKT1, REG1B, ANG, CHFR, PPM1H, EPB41L3, VEGFD, NBN, FOXM1, SERPINF1, ITPKA, XRCC3, KLK4, YAP1, EIF5A, TNFRSF11B, NHERF1,
CTSD, NFE2L2, DPP4, CCNB2, P2RX7, NDUFS3, CLU, MAP3K14, SAMHD1, KRT20, HSPB1, STIM1, MGMT, WIF1, POU2F1, NKX2-1, CHUK, MET, WNT5A, GSK3B, TRAF2, MIR196A2, MIR494, TYMS, ODC1,
F3, STC2, MDM2, XRCC4, MSR1, CADM1, MTHFR, GAS6, FABP5, UFL1, RFC1, ITGA5, MCAM, LEF1, DOK2, SLC2A2, MUC5AC, CASP9, TGFBR2, CRMP1, AXL, KLF8, TERC, RNU6-1, E2F3,
KRT5, SMO, FOXC1, NR4A2, YY1, RNF43, APOA1, MIR21, PXN, MAP4K4, MIR129-2, SUZ12, MMP13, IGF2BP3, HIPK1, RUNX1, FKBP5, ST6GAL1, COL4A5, RPH3A, MTRR, CCL20, FASN, MIR29A, MIR181B1,
STAT5A, FOXF1, TNFRSF10A, BGN, MIR222, PAX8, DCK, MMP11, TNFRSF6B, SYP, PTP4A2, CAV1, CD40, SLC28A3, MUC7, BCL2, SEL1L, F2RL2, EFEMP1, COL1A2, EPHB1, ETV1, GPX3, KDM6B, RBL1,
LTO1, MIR34B, ABCB1, MCL1, ACOT8, AMBRA1, UBE2C, ADAM15, GRIA2, CA9, E2F1, PRKG1, TBXAS1, HOXB9, WNT8B, MIR381, IGFBP1, ADRB2, BAP1, EPHB2, TNF, HK3, ACTN4, ANP32CP, ILK,
ESRRG, RPL10, HDAC1, ACE2, IGFBP7, CD55, BTF3, PRKCI, PARK7, TTR, MYB, SBF2, NAMPT, SOX9, IMP3, PROM1, TNFRSF10D, SIX1, PIM1, MACC1, RBM5, DNMT3A, MAPK8, AKR1C3, KDR,
NRG1, ERG, FOXP1, KIF14, TIAM1, PPM1D, SLC4A1, CDKN2A, PRNP, LEP, PTP4A3, ASPM, MIR20A, ICAM1, TFAP2A, MELK, CXCL14, HGF, TRG, EIF4E, MUC6, TGFBR1, ERBB3, IL1RN, CFH,
ADIPOQ, CES2, CDH1, SPINK1, FNBP1L, PENK, AFAP1L2, HES5, PRSS3, LHCGR, ITGB1, PDPK1, ATG5, MIR10B, MIR143, CDC20, PTHLH, MGAT5, SIN3A, IGF2, DDC, MIR23A, HDAC3, PTK7, FGF2,
IGFBP2, ZBTB7A, GSTK1, ALKBH3, NUPR1, PNKD, CHRNA1, MIR26A1, CEACAM3, MMP19, AHSG, NFYA, CD3E, LUM, FZD1, LRIG3

Gene list: adenocarcinoma
A type of carcinoma derived from glandular tissue or in which tumor cells form recognizable glandular structures.. A malignant epithelial tumor with a glandular organization. (Experimental Factor Ontology, EFO_0000228)
